Organism: Homo sapiens
Source: Harmonizome dataset CTD Gene-Chemical Interactions
Set type: chemical
Association: gene-chemical associations by manual literature curation
Measurement: association by literature curation

Genes (18):
- ATM (ATM serine/threonine kinase)
- ATR (ATR checkpoint kinase)
- CDKN1A (cyclin dependent kinase inhibitor 1A)
- CDKN2A (cyclin dependent kinase inhibitor 2A)
- CXCL8 (C-X-C motif chemokine ligand 8)
- H2AX (H2A.X variant histone)
- IFNG (interferon gamma)
- IL12A (interleukin 12A)
- IL12B (interleukin 12B)
- IL1B (interleukin 1 beta)
- IL6 (interleukin 6)
- MRE11 (MRE11 double strand break repair nuclease)
- RAD50 (RAD50 double strand break repair protein)
- RB1 (RB transcriptional corepressor 1)
- TERF2 (telomeric repeat binding factor 2)
- TNF (tumor necrosis factor)
- TP53 (tumor protein p53)
- TRPA1 (transient receptor potential cation channel subfamily A member 1)

Gene set: Isocyanates
Organonitrogen compounds that are derivatives of isocyanic acid; compounds containing the isocyanate functional group -N=C=O (as opposed to the cyanate group, -O-C#N). (Chemical Entities of Biological Interest Ontology, CHEBI_53212)
Link: http://ctdbase.org/detail.go?type=chem&acc=D017953
